Relations of Saccharomyces cerevisiae ACE2 in curated interaction databases, through Pathway Commons

ACE2 interacts with CLN2 (BioGRID) [PMID 15200949]; FKH2 (IntAct) [PMID 16554755]; FPR1 (IntAct/BioGRID) [PMID 16554755]; MOB2 (BioGRID) [PMID 11747810]; RRP1 (IntAct/BioGRID) [PMID 16554755]; SSA1 (IntAct) [PMID 19536198]; SSA2 (IntAct) [PMID 19536198].